Set: regulation of cellular metabolic process
Species: Homo sapiens
Database: Harmonizome dataset GO Biological Process Annotations 2023
Description: Any process that modulates the frequency, rate or extent of the chemical reactions and pathways by which individual cells transform chemical substances. (Gene Ontology, GO_0031323)
Link: http://amigo.geneontology.org/amigo/term/GO_0031323
Set type: biological process
Association: gene-biological process associations from curated gene annotations
Measurement: association by literature curation

Genes (46):
- ABCB11 (ATP binding cassette subfamily B member 11)
- ANGPTL8 (angiopoietin like 8)
- ARF4 (ARF GTPase 4)
- ARL2 (ARF like GTPase 2)
- BCO2 (beta-carotene oxygenase 2)
- BMAL1 (basic helix-loop-helix ARNT like 1)
- CIDEB (cell death inducing DFFA like effector b)
- COQ7 (coenzyme Q7, hydroxylase)
- CYP1B1 (cytochrome P450 family 1 subfamily B member 1)
- EIF6 (eukaryotic translation initiation factor 6)
- EP300 (EP300 lysine acetyltransferase)
- FOXM1 (forkhead box M1)
- GCK (glucokinase)
- GNB3 (G protein subunit beta 3)
- HIF1A (hypoxia inducible factor 1 subunit alpha)
- ING2 (inhibitor of growth family member 2)
- JMJD8 (jumonji domain containing 8)
- MBOAT7 (membrane bound acylglycerophosphatidylinositol O-acyltransferase MBOAT7)
- MPV17 (mitochondrial inner membrane protein MPV17)
- NCOR2 (nuclear receptor corepressor 2)
- NEK4 (NIMA related kinase 4)
- NEK6 (NIMA related kinase 6)
- NPC2 (NPC intracellular cholesterol transporter 2)
- NUAK1 (NUAK family kinase 1)
- OGT (O-linked N-acetylglucosamine (GlcNAc) transferase)
- PANK2 (pantothenate kinase 2)
- PARL (presenilin associated rhomboid like)
- PDK2 (pyruvate dehydrogenase kinase 2)
- PDK3 (pyruvate dehydrogenase kinase 3)
- PDK4 (pyruvate dehydrogenase kinase 4)
- PGAM1 (phosphoglycerate mutase 1)
- PID1 (phosphotyrosine interaction domain containing 1)
- PINK1 (PTEN induced kinase 1)
- PNPT1 (polyribonucleotide nucleotidyltransferase 1)
- PPARA (peroxisome proliferator activated receptor alpha)
- PRKAG1 (protein kinase AMP-activated non-catalytic subunit gamma 1)
- PRKAG2 (protein kinase AMP-activated non-catalytic subunit gamma 2)
- PRKN (parkin RBR E3 ubiquitin protein ligase)
- RNF34 (ring finger protein 34)
- RNF41 (ring finger protein 41)
- RSL1D1 (ribosomal L1 domain containing 1)
- SLC2A6 (solute carrier family 2 member 6)
- STK17A (serine/threonine kinase 17a)
- STUB1 (STIP1 homology and U-box containing protein 1)
- VASH1 (vasohibin 1)
- ZBTB7A (zinc finger and BTB domain containing 7A)
